# catechol

Organism: Homo sapiens
Source: Harmonizome dataset CTD Gene-Chemical Interactions
Set type: chemical
Association: gene-chemical associations by manual literature curation
Measurement: association by literature curation

A benzenediol comprising of a benzene core carrying two hydroxy substituents ortho to each other. (Chemical Entities of Biological Interest Ontology, CHEBI_18135)

Genes (31):
TFRC, CCL5, SULT1A1, MYB, VEGFA, CCL3, NFKBIA, RELA, TNF, EPHX1, CCL11, CCL4, SULT1A2, CASP7, CCL2, AHR, IFNG, MKI67, FOSL1, CYP2E1, MYC, SULT1C2, AURKB, CXCL8, NOS2,
COMT, CHEK1, CASP3, CDKN1A, IL10, SULT1A3

Link: http://ctdbase.org/detail.go?type=chem&acc=C034221
